NONHSAG053805
Homo sapiens, miEAA, NPInter precursor

microRNAs (5):
hsa-mir-150 hsa-mir-210 hsa-mir-6807 hsa-mir-6838 hsa-mir-320a
